# protein-N(PI)-phosphohistidine-fructose phosphotransferase system transporter activity

Organism: Pseudomonas aeruginosa PAO1
Source: Gene Ontology annotations
Aspect: molecular function
Evidence codes: IEA electronic annotation

Catalysis of the PEP-dependent, phosphoryl transfer-driven transport of substances across a membrane. The transport happens by catalysis of the reaction: protein N-phosphohistidine + fructose(out) = protein histidine + fructose phosphate(in). This differs from primary and secondary active transport in that the solute is modified during transport.

Genes annotated directly (1):
- fruA (PTS system fructose-specific transporter subunit IIBC): enables, IEA

Identifier: GO:0022877
Synonyms: fructose PTS transporter activity
Parent terms: is a fructose transmembrane transporter activity; is a protein-N(PI)-phosphohistidine-carbohydrate phosphotransferase activity
